HMG box domain binding (GO:0071837)
Mus musculus, miEAA, GO Annotations indirect mature

microRNAs (86):
- mmu-miR-200b-3p
- mmu-miR-185-5p
- mmu-miR-17-5p
- mmu-miR-144-3p
- mmu-miR-327
- mmu-miR-369-3p
- mmu-miR-377-3p
- mmu-miR-20b-5p
- mmu-miR-7b-5p
- mmu-miR-101b-3p
- mmu-miR-466l-3p
- mmu-miR-669f-3p
- mmu-miR-7685-5p
- mmu-miR-344f-5p
- mmu-miR-344e-3p
- mmu-miR-3971
- mmu-miR-340-5p
- mmu-miR-3065-5p
- mmu-miR-467f
- mmu-miR-470-5p
- mmu-miR-27b-3p
- mmu-miR-410-3p
- mmu-miR-1943-5p
- mmu-miR-690
- mmu-miR-466f-3p
- mmu-miR-138-5p
- mmu-miR-200c-3p
- mmu-miR-295-5p
- mmu-miR-3473a
- mmu-miR-342-3p
- mmu-miR-466m-3p
- mmu-miR-150-5p
- mmu-miR-374b-5p
- mmu-miR-125b-2-3p
- mmu-miR-5101
- mmu-miR-20a-5p
- mmu-miR-223-3p
- mmu-miR-224-5p
- mmu-miR-329-3p
- mmu-miR-669c-3p
- mmu-miR-1958
- mmu-miR-495-3p
- mmu-miR-3473c
- mmu-miR-425-5p
- mmu-miR-106a-5p
- mmu-miR-101a-3p
- mmu-miR-6940-3p
- mmu-miR-106b-5p
- mmu-miR-362-3p
- mmu-miR-1894-5p
- mmu-miR-141-3p
- mmu-miR-1a-3p
- mmu-miR-504-5p
- mmu-miR-128-3p
- mmu-miR-695
- mmu-miR-301b-3p
- mmu-miR-7a-5p
- mmu-miR-125b-5p
- mmu-miR-26a-5p
- mmu-miR-200a-3p
- mmu-miR-122-5p
- mmu-miR-16-5p
- mmu-miR-216b-5p
- mmu-miR-291a-3p
- mmu-miR-124-5p
- mmu-miR-455-3p
- mmu-miR-692
- mmu-miR-344d-3p
- mmu-miR-741-3p
- mmu-miR-24-3p
- mmu-miR-466i-3p
- mmu-miR-466o-3p
- mmu-miR-206-3p
- mmu-miR-694
- mmu-miR-1192
- mmu-miR-882
- mmu-miR-140-3p
- mmu-miR-709
- mmu-miR-466q
- mmu-miR-6901-3p
- mmu-miR-568
- mmu-miR-124-3p
- mmu-miR-93-5p
- mmu-miR-294-5p
- mmu-miR-693-3p
- mmu-miR-497b
